XRCC5 (X-ray repair cross complementing 5) (part 8 of 8)
Homo sapiens, GTRD 20.06

Method: at least one ChIP-seq meta-cluster of the factor in the promoter, -1000 to +100 bp from the transcription start site

Bound genes, continued:
SRSF6, SRSF7, SRSF8, SRSF9, SRXN1, SS18, SS18L1, SS18L2, SSB, SSBP1, SSBP2, SSBP3, SSBP4, SSC4D, SSC5D, SSH2, SSH3, SSNA1, SSPOP, SSR1, SSR2, SSR3, SSR4, SSR4P1, SSRP1,
SSTR2, SSTR3, SSTR5, SSTR5-AS1, SSU72, SSU72-AS1, SSU72P1, SSUH2, SSX2IP, ST13, ST20, ST20-MTHFS, ST3GAL1, ST3GAL2, ST3GAL3, ST3GAL4, ST3GAL5, ST3GAL6, ST6GAL1, ST6GALNAC1, ST6GALNAC2, ST6GALNAC4, ST6GALNAC6, ST6GALNAC6-1, ST7-AS1,
ST7-OT4, ST7L, ST8SIA1, ST8SIA6, ST8SIA6-AS1, STAB1, STAB2, STAG1, STAG1-DT, STAG2, STAG3, STAG3L3, STAG3L5P, STAM, STAM-DT, STAM2, STAMBP, STAP1, STAP2, STAR, STARD10, STARD13, STARD3, STARD3NL, STARD4,
STARD4-AS1, STARD5, STARD6, STARD7, STARD8, STARD9, STAT1, STAT2, STAT3, STAT4, STAT4-AS1, STAT5A, STAT5B, STAT6, STAU1, STAU2, STC2, STEAP1, STEAP1B-AS1, STEAP2, STEAP2-AS1, STEAP3, STEEP1, STIL, STIM1,
STIM1-AS1, STIM2, STIM2-AS1, STIMATE, STIMATE-MUSTN1, STING1, STIP1, STK10, STK11, STK11IP, STK16, STK17A, STK17B, STK24, STK25, STK26, STK3, STK31, STK32B, STK32C, STK33, STK35, STK36, STK38, STK38L,
STK4, STK4-DT, STK40, STKLD1, STMN1, STMN3, STMP1, STN1, STOM, STOML1, STOML2, STON1, STON1-GTF2A1L, STON2, STOX1, STOX2, STPG1, STPG2, STPG3-AS1, STPG4, STRA6, STRADA, STRADB, STRAP, STRBP,
STRC, STRIP1, STRIP2, STRN, STRN3, STRN4, STT3A, STT3A-AS1, STT3B, STUB1, STUB1-DT, STUM, STX10, STX11, STX16, STX16-NPEPL1, STX17, STX18, STX18-AS1, STX1A, STX1B, STX2, STX3, STX4, STX5,
STX5-DT, STX6, STX7, STX8, STXBP1, STXBP2, STXBP3, STXBP4, STXBP5, STXBP5-AS1, STXBP5L, STXBP6, STYK1, STYX, STYXL1, SUB1, SUCLA2, SUCLA2-AS1, SUCLG1, SUCLG2, SUDS3, SUFU, SUGCT, SUGP1, SUGP2,
SUGT1, SUGT1-DT, SUGT1P1, SUGT1P3, SUGT1P4-STRA6LP, SUGT1P4-STRA6LP-CCDC180, SULF2, SULT1A1, SULT1A2, SULT1C2, SULT1C2P2, SULT2B1, SULT4A1, SULT6B1, SUMF2, SUMO1, SUMO2, SUMO2P15, SUMO2P16, SUMO3, SUN1, SUN2, SUN3, SUN5, SUOX,
SUPT16H, SUPT20H, SUPT3H, SUPT4H1, SUPT5H, SUPT6H, SUPT7L, SUPV3L1, SURF1, SURF2, SURF4, SUSD1, SUSD2, SUSD3, SUSD4, SUSD6, SUV39H1, SUV39H2, SUZ12, SV2B, SV2C, SVBP, SVIL, SVIL-AS1, SVIP,
SVOP, SWAP70, SWI5, SWSAP1, SWT1, SYAP1, SYBU, SYCE2, SYCE3, SYCN, SYCP2, SYCP2L, SYDE2, SYF2, SYMPK, SYN1, SYN2, SYN3, SYNC, SYNCRIP, SYNE1, SYNE3-AS1, SYNE4, SYNGAP1, SYNGR1,
SYNGR2, SYNGR3, SYNGR4, SYNJ1, SYNJ2, SYNJ2-IT1, SYNJ2BP, SYNJ2BP-COX16, SYNM, SYNPO, SYNPO2, SYNPO2L, SYNPO2L-AS1, SYNRG, SYP, SYPL1, SYPL2, SYS1, SYS1-DBNDD2, SYT1, SYT10, SYT11, SYT12, SYT14, SYT17,
SYT3, SYT4, SYT5, SYT7, SYT8, SYT9, SYT9-AS1, SYTL1, SYTL2, SYTL3, SYVN1, SZRD1, SZT2, TAB1, TAB2, TAB3, TAC3, TACC1, TACC2, TACC3, TACO1, TACR1, TACR1-AS1, TACR2, TADA1,
TADA2A, TADA2B, TADA3, TAF1, TAF10, TAF11, TAF12, TAF13, TAF13P2, TAF15, TAF1A, TAF1A-AS1, TAF1B, TAF1C, TAF1D, TAF2, TAF3, TAF4, TAF4B, TAF5, TAF5L, TAF6, TAF6L, TAF7, TAF8,
TAF9, TAF9B, TAFA2, TAFA4, TAFAZZIN, TAGAP-AS1, TAGLN, TAGLN2, TAL1, TALDO1, TAMALIN, TAMM41, TANAR, TANC1, TANC2, TANGO2, TANGO6, TANK, TAOK1, TAOK2, TAOK3, TAP1, TAP2, TAPBP, TAPBPL,
TAPT1, TAPT1-AS1, TARBP1, TARBP2, TARDBP, TARID, TARS1, TARS2, TAS1R1, TAS1R3, TASOR, TASOR2, TAT-AS1, TATDN1, TATDN2, TATDN3, TAX1BP1, TAX1BP1-AS1, TAX1BP3, TBC1D1, TBC1D10A, TBC1D10B, TBC1D10C, TBC1D12, TBC1D13,
TBC1D14, TBC1D15, TBC1D16, TBC1D17, TBC1D19, TBC1D2, TBC1D20, TBC1D22A, TBC1D22B, TBC1D23, TBC1D24, TBC1D25, TBC1D2B, TBC1D31, TBC1D4, TBC1D5, TBC1D8, TBC1D8-AS1, TBC1D9, TBC1D9B, TBCA, TBCB, TBCC, TBCCD1, TBCD,
TBCEL, TBCK, TBK1, TBKBP1, TBL1X, TBL1XR1, TBL2, TBL3, TBP, TBPL1, TBR1, TBX1, TBX10, TBX15, TBX18, TBX2, TBX3, TBX4, TBX6, TBXA2R, TBXAS1, TCAF1, TCAIM, TCAM1P, TCAP,
TCEA1, TCEA2, TCEA3, TCEANC, TCEANC2, TCERG1, TCF12, TCF19, TCF25, TCF3, TCF4, TCF7, TCF7L1, TCF7L1-IT1, TCF7L2, TCFL5, TCHP, TCIM, TCIRG1, TCN2, TCOF1, TCP1, TCP10L, TCP10L3, TCP11,
TCP11L1, TCP11L2, TCTA, TCTN1, TCTN2, TCTN3, TDG, TDH, TDH-AS1, TDP1, TDP2, TDRD10, TDRD3, TDRD6, TDRD7, TDRD9, TDRKH, TDRKH-AS1, TDRP, TEAD1, TEAD1-AS1, TEAD2, TEAD3, TEAD4, TEC,
TECPR1, TECPR2, TECR, TEDC1, TEDC2, TEDC2-AS1, TEF, TEFM, TEKT1, TEKT4, TEKTIP1, TELO2, Telomerase-vert, TEN1, TEN1-CDK3, TENM3, TENM4, TENT2, TENT4A, TENT4B, TENT5A, TENT5B, TENT5C, TENT5C-DT, TEP1,
TEPSIN, TERB2, TERC, TERF1, TERF2, TERLR1, TERT, TES, TESC, TESK1, TESK2, TESMIN, TESPA1, TET1, TET2, TET3, TEX10, TEX11, TEX12, TEX14, TEX14BP, TEX15, TEX19, TEX2, TEX22,
TEX26-AS2, TEX261, TEX264, TEX30, TEX38, TEX41, TEX48, TEX53, TEX55, TEX9, TF, TFAM, TFAP2A, TFAP2E, TFAP2E-AS1, TFAP4, TFB1M, TFB2M, TFCP2, TFDP1, TFDP2, TFE3, TFEB, TFF1, TFF2,
TFF3, TFIP11, TFIP11-DT, TFPI, TFPT, TFR2, TFRC, TG, TGDS, TGFA, TGFB1, TGFB1I1, TGFB2, TGFB3, TGFBI, TGFBR1, TGFBR2, TGFBR3, TGFBR3L, TGFBRAP1, TGIF1, TGIF2, TGIF2-RAB5IF, TGILR, TGM2,
TGM5, TGOLN2, TGS1, TH2LCRR, THADA, THAP1, THAP10, THAP11, THAP12, THAP12P5, THAP2, THAP3, THAP4, THAP5, THAP6, THAP7, THAP7-AS1, THAP8, THAP9, THAP9-AS1, THBS1, THBS2, THBS3, THBS3-AS1, THBS4,
THBS4-AS1, THEM4, THEM5, THEM6, THEMIS2, THG1L, THNSL1, THOC1, THOC2, THOC3, THOC5, THOC6, THOC7, THOP1, THPO, THRA, THRAP3, THRAP3P1, THRB, THSD4, THTPA, THUMPD1, THUMPD2, THUMPD3, THUMPD3-AS1,
THYN1, TIA1, TIAL1, TIALD, TICAM1, TICAM2, TICRR, TIE1, TIFA, TIGAR, TIGD1, TIGD2, TIGD3, TIGD4, TIGD5, TIGD6, TIGD7, TIGIT, TIMCC, TIMELESS, TIMM10, TIMM13, TIMM17A, TIMM17B, TIMM21,
TIMM22, TIMM23, TIMM23B, TIMM29, TIMM44, TIMM50, TIMM8A, TIMM8B, TIMM9, TIMMDC1, TIMP2, TIMP3, TINAGL1, TINCR, TINF2, TIPARP, TIPE1, TIPE2, TIPE3, TIPIN, TIPRL, TIRAP, TIRAP-AS1, TJAP1, TJP1,
TJP2, TJP3, TK1, TK2, TKFC, TKT, TLCD1, TLCD2, TLCD3A, TLCD3B, TLCD4, TLCD4-RWDD3, TLCD5, TLDC2, TLE1, TLE1-DT, TLE2, TLE3, TLE4, TLE5, TLE6, TLK1, TLK2, TLL2, TLN1,
TLN2, TLNRD1, TLR1, TLR10, TLR3, TLR5, TLR6, TLX1, TLX1NB, TLX2, TM2D1, TM2D2, TM2D3, TM4SF1, TM4SF1-AS1, TM4SF19, TM4SF19-AS1, TM4SF20, TM4SF5, TM6SF1, TM6SF2, TM7SF2, TM7SF3, TM9SF1, TM9SF2,
TM9SF3, TM9SF4, TMA16, TMA7, TMA7B, TMBIM1, TMBIM4, TMBIM6, TMC1, TMC2, TMC4, TMC5-AS1, TMC6, TMC7, TMC8, TMCC1, TMCC1-DT, TMCC2, TMCC3, TMCO1, TMCO4, TMCO6, TMED1, TMED10, TMED2,
TMED3, TMED4, TMED5, TMED6, TMED7, TMED7-TICAM2, TMED8, TMED9, TMEM100, TMEM101, TMEM102, TMEM105, TMEM106A, TMEM106B, TMEM106C, TMEM107, TMEM108, TMEM109-DT, TMEM11, TMEM11-DT, TMEM114, TMEM115, TMEM116, TMEM117, TMEM120A,
TMEM120B, TMEM121, TMEM123, TMEM123-DT, TMEM125, TMEM126A, TMEM126B, TMEM127, TMEM128, TMEM129, TMEM130, TMEM131, TMEM131L, TMEM132A, TMEM132B, TMEM132D-AS1, TMEM134, TMEM135, TMEM138, TMEM139, TMEM140, TMEM141, TMEM143, TMEM144, TMEM145,
TMEM147, TMEM147-AS1, TMEM14A, TMEM14B, TMEM14B-DT, TMEM14C, TMEM150A, TMEM150B, TMEM150C, TMEM151B, TMEM158, TMEM160, TMEM161A, TMEM161B, TMEM161B-DT, TMEM164, TMEM165, TMEM167B, TMEM168, TMEM169, TMEM170A, TMEM170B, TMEM175, TMEM177, TMEM179,
TMEM179B, TMEM18, TMEM18-DT, TMEM181, TMEM182, TMEM183A, TMEM184A, TMEM184C, TMEM185B, TMEM186, TMEM187, TMEM191A, TMEM191C, TMEM192, TMEM198, TMEM198B, TMEM200A, TMEM200B, TMEM200C, TMEM201, TMEM203, TMEM204, TMEM205, TMEM208, TMEM209,
TMEM214, TMEM216, TMEM217, TMEM218, TMEM219, TMEM220, TMEM221, TMEM222, TMEM223, TMEM230, TMEM231, TMEM232, TMEM234, TMEM237, TMEM238, TMEM242, TMEM243, TMEM245, TMEM246-AS1, TMEM248, TMEM25, TMEM250, TMEM254, TMEM256, TMEM258,
TMEM259, TMEM260, TMEM263, TMEM263-DT, TMEM266, TMEM267, TMEM268, TMEM272, TMEM273, TMEM278, TMEM30A-DT, TMEM33, TMEM35B, TMEM37, TMEM38A, TMEM39A, TMEM39B, TMEM40, TMEM41A, TMEM41B, TMEM42, TMEM43, TMEM44, TMEM45A, TMEM45B,
TMEM50A, TMEM50B, TMEM51, TMEM51-AS1, TMEM51-AS2, TMEM52, TMEM53, TMEM54, TMEM59, TMEM59L, TMEM60, TMEM62, TMEM63A, TMEM63B, TMEM63C, TMEM64, TMEM65, TMEM67, TMEM68, TMEM69, TMEM70, TMEM72, TMEM72-AS1, TMEM74, TMEM74B,
TMEM78, TMEM79, TMEM80, TMEM82, TMEM86A, TMEM86B, TMEM87A, TMEM87B, TMEM8B, TMEM9, TMEM91, TMEM92, TMEM94, TMEM97, TMEM98, TMEM9B, TMF1, TMIGD3, TMLHE, TMOD1, TMOD2, TMOD3, TMOD4, TMPO, TMPO-AS1,
TMPOP2, TMPPE, TMPRSS11BNL, TMPRSS4, TMPRSS5, TMPRSS9, TMSB10, TMSB15B, TMSB4X, TMSB4XP4, TMT1A, TMT1B, TMTC2, TMTC3, TMTC4, TMUB1, TMUB2, TMX1, TMX2, TMX2-CTNND1, TMX3, TMX4, TNC, TNFAIP1, TNFAIP2,
TNFAIP3, TNFAIP8, TNFRSF10A, TNFRSF10A-DT, TNFRSF10B, TNFRSF10B-AS1, TNFRSF10C, TNFRSF10D, TNFRSF11B, TNFRSF12A, TNFRSF14, TNFRSF18, TNFRSF19, TNFRSF1A, TNFRSF1B, TNFRSF21, TNFRSF25, TNFRSF6B, TNFRSF8, TNFRSF9, TNFSF10, TNFSF12, TNFSF12-TNFSF13, TNFSF13, TNFSF13B,
TNFSF4, TNFSF9, TNIK, TNIP1, TNIP2, TNIP3, TNK1, TNK2, TNKS, TNKS2, TNKS2-DT, TNNC1, TNNC2, TNNI1, TNNI3, TNNT1, TNNT2, TNP2, TNPO1, TNPO2, TNPO3, TNR, TNRC18, TNRC6A, TNRC6B,
TNRC6C, TNRC6C-AS1, TNS1, TNS2, TNS2-AS1, TNS3, TNS4, TNXB, TOB1, TOB1-AS1, TOB2, TOE1, TOGARAM1, TOGARAM2, TOLLIP, TOLLIP-DT, TOM1, TOM1L1, TOM1L2, TOMM20, TOMM20L, TOMM22, TOMM34, TOMM40, TOMM40L,
TOMM5, TOMM6, TOMM70, TONSL, TOP1, TOP1MT, TOP2A, TOP2B, TOP3A, TOP3B, TOP6BL, TOPBP1, TOPORS, TOR1A, TOR1AIP1, TOR1AIP2, TOR1B, TOR2A, TOR3A, TOR4A, TOX, TOX-DT, TOX2, TOX3, TOX4,
TP53, TP53BP1, TP53BP2, TP53I11, TP53I13, TP53I3, TP53INP1, TP53INP2, TP53RK, TP53TG1, TP53TG5, TP73, TPCN1, TPD52, TPD52L1, TPD52L2, TPGS1, TPGS2, TPH2, TPI1, TPI1P2, TPK1, TPM1, TPM2, TPM3,
TPM3P9, TPM4, TPMT, TPP1, TPP2, TPPP3, TPR, TPRA1, TPRG1, TPRG1L, TPRKB, TPRN, TPST1, TPST2, TPT1, TPT1P5, TPTE, TPTE2-AS1, TPTEP1, TPX2, TRA2A, TRA2B, TRABD, TRABD-AS1, TRABD2B,
TRADD, TRAF1, TRAF2, TRAF3, TRAF3IP2, TRAF3IP2-AS1, TRAF4, TRAF5, TRAF6, TRAF7, TRAFD1, TRAIP, TRAJ12, TRAJ13, TRAJ2, TRAJ32, TRAJ7, TRAK1, TRAK2, TRAM1, TRAM1L1, TRAM2, TRAM2-AS1, TRANK1, TRAP1,
TRAPPC1, TRAPPC10, TRAPPC11, TRAPPC12, TRAPPC13, TRAPPC14, TRAPPC2, TRAPPC2B, TRAPPC2L, TRAPPC3, TRAPPC4, TRAPPC5, TRAPPC6B, TRAPPC8, TRAPPC9, TRARG1, TRAV10, TRAV13-1, TRAV13-2, TRAV17, TRAV18, TRAV2, TRAV20, TRAV22, TRAV25,
TRAV26-1, TRAV29DV5, TRAV3, TRAV33, TRAV38-1, TRAV38-2DV8, TRAV40, TRAV41, TRAV5, TRAV6, TRAV8-2, TRAV8-3, TRAV8-4, TRAV8-6, TRAV9-2, TRBV13, TRBV14, TRBV20-1, TRBV20OR9-2, TRBV23-1, TRBV23OR9-2, TRBV24-1, TRBV27, TRBV29-1, TRBV29OR9-2,
TRBV6-1, TRBV8-1, TRBV9, TRBVA, TRCR1, TRD-AS1, TRDMT1, TRDV1, TREH, TREX1, TREX2, TRG-AS1, TRGV1, TRGV10, TRGV2, TRGV3, TRGV4, TRGV5, TRGV5P, TRGV7, TRGV8, TRGV9, TRIAP1, TRIB1, TRIB2,
TRIB3, TRIM11, TRIM11-AS1, TRIM13, TRIM15, TRIM16, TRIM16L, TRIM2, TRIM21, TRIM22, TRIM23, TRIM24, TRIM25, TRIM26, TRIM27, TRIM28, TRIM29, TRIM3, TRIM31, TRIM31-AS1, TRIM32, TRIM33, TRIM34, TRIM35, TRIM36,
TRIM37, TRIM38, TRIM39, TRIM4, TRIM41, TRIM44, TRIM45, TRIM46, TRIM47, TRIM5, TRIM50, TRIM52, TRIM54, TRIM56, TRIM59, TRIM59-IFT80, TRIM6, TRIM6-TRIM34, TRIM61, TRIM62, TRIM65, TRIM67, TRIM67-AS1, TRIM68, TRIM69,
TRIM7, TRIM74, TRIM8, TRIM9, TRIO, TRIOBP, TRIP10, TRIP11, TRIP12, TRIP13, TRIP4, TRIP6, TRIQK, TRIR, TRIT1, TRMO, TRMT1, TRMT10A, TRMT10B, TRMT10C, TRMT11, TRMT112, TRMT13, TRMT2A, TRMT2B,
TRMT44, TRMT5, TRMT6, TRMT61A, TRMT61B, TRMU, TRNAU1AP, TRNP1, TRNT1, TROAP, TRPA1, TRPC1, TRPC2, TRPC3, TRPC4, TRPC4AP, TRPC7, TRPM4, TRPM6, TRPM8, TRPS1, TRPT1, TRPV1, TRPV2, TRPV3,
TRPV4, TRPV5, TRRAP, TRUB1, TRUB2, TSACC, TSC1, TSC2, TSC22D1, TSC22D1-AS1, TSC22D2, TSC22D3, TSC22D4, TSEN15, TSEN34, TSEN54, TSFM, TSG101, TSGA10, TSHR, TSHZ1, TSHZ2, TSKU, TSKU-AS1, TSLIG1,
TSLIG2, TSLIG3B, TSLIG3C, TSN, TSNARE1, TSNAX, TSNAX-DISC1, TSNAX-DT, TSNAXIP1, TSPAN1, TSPAN10, TSPAN11, TSPAN12, TSPAN13, TSPAN14, TSPAN16, TSPAN17, TSPAN18, TSPAN19, TSPAN2, TSPAN3, TSPAN31, TSPAN32, TSPAN33, TSPAN4,
TSPAN5, TSPAN6, TSPAN7, TSPAN8, TSPAN9, TSPEAR-AS1, TSPO, TSPOAP1, TSPOAP1-AS1, TSPY26P, TSPYL1, TSPYL2, TSPYL4, TSR1, TSR2, TSR3, TSSC2, TSSC4, TSSK2, TSSK3, TSSK6, TST, TSTD2, TSTD3, TTBK1,
TTBK2, TTC1, TTC12, TTC12-DT, TTC13, TTC14, TTC14-DT, TTC16, TTC17, TTC19, TTC21A, TTC21B, TTC22, TTC23, TTC23L, TTC23L-AS1, TTC24, TTC27, TTC28, TTC28-AS1, TTC29, TTC3, TTC31, TTC32, TTC33,
TTC34, TTC36, TTC36-AS1, TTC38, TTC39A, TTC39A-AS1, TTC39B, TTC39C, TTC4, TTC41P, TTC5, TTC6, TTC7A, TTC7B, TTC8, TTC9, TTC9-DT, TTC9B, TTC9C, TTF1, TTF2, TTI1, TTI2, TTK, TTL,
TTLL1, TTLL1-AS1, TTLL10, TTLL11, TTLL12, TTLL13, TTLL3, TTLL4, TTLL5, TTLL6, TTLL7, TTLL9, TTPAL, TTR, TTYH1, TTYH2, TTYH3, TUB, TUBA1A, TUBA1B, TUBA1C, TUBA3FP, TUBA4A, TUBA4B, TUBA8,
TUBAL3, TUBAP1, TUBB, TUBB1, TUBB2A, TUBB2B, TUBB3, TUBB4B, TUBB6, TUBB8, TUBB8P1, TUBD1, TUBE1, TUBG1, TUBG2, TUBGCP2, TUBGCP3, TUBGCP4, TUBGCP5, TUBGCP6, TUFM, TUFT1, TUG1, TULP1, TULP2,
TULP3, TULP4, TUSC2, TUT1, TUT4, TUT7, TVP23A, TVP23B, TVP23C, TVP23C-CDRT4, TWF1, TWF2, TWF2-DT, TWNK, TWSG1, TWSG1-DT, TXLNA, TXLNB, TXLNG, TXN, TXN2, TXNDC11, TXNDC12, TXNDC15, TXNDC16,
TXNDC17, TXNDC5, TXNDC9, TXNIP, TXNL1, TXNL4A, TXNL4B, TXNRD1, TXNRD2, TYK2, TYMP, TYMS, TYMSP2, TYRO3, TYSND1, TYW1, TYW1B, TYW2, TYW3, TYW5, TZMP1, U2AF1L4, U2AF2, U2SURP, U2SURP-AS1,
U47924.1, U47924.2, U73169.1, U8, U91324.1, UACA, UAP1, UAP1L1, UBA1, UBA2, UBA5, UBA52, UBA6, UBA6-DT, UBAC1, UBAC2, UBAC2-AS1, UBALD1, UBALD2, UBAP1, UBAP1L, UBAP2, UBAP2L, UBASH3B, UBB,
UBC, UBE2A, UBE2B, UBE2C, UBE2D1, UBE2D2, UBE2D3, UBE2D4, UBE2E1, UBE2E2, UBE2E2-DT, UBE2E3, UBE2F, UBE2F-SCLY, UBE2G1, UBE2G2, UBE2H, UBE2I, UBE2I-AS1, UBE2J1, UBE2J2, UBE2K, UBE2L3, UBE2L6, UBE2M,
UBE2N, UBE2O, UBE2Q1, UBE2Q1-AS1, UBE2Q2, UBE2Q2P1, UBE2Q2P13, UBE2Q2P6, UBE2R2, UBE2S, UBE2T, UBE2V1, UBE2V1P4, UBE2V2, UBE2W, UBE2Z, UBE3A, UBE3B, UBE3C, UBE3D, UBE4A, UBE4B, UBFD1, UBIAD1, UBL3,
UBL4A, UBL5, UBL5P1, UBL7, UBL7-DT, UBN1, UBN2, UBOX5, UBOX5-AS1, UBP1, UBQLN1, UBQLN1-AS1, UBQLN2, UBQLN4, UBR1, UBR2, UBR3, UBR4, UBR5, UBR7, UBTD1, UBTD2, UBTF, UBXN1, UBXN10,
UBXN10-AS1, UBXN11, UBXN2A, UBXN2B, UBXN4, UBXN6, UBXN7, UBXN7-AS1, UBXN8, UCA1, UCHL3, UCHL5, UCK1, UCKL1, UCN, UCN2, UCP1, UCP2, UEVLD, UFC1, UFD1, UFD1-AS1, UFM1, UFSP1, UFSP2,
UGCG, UGDH, UGDH-AS1, UGGT1, UGGT2, UGP2, UGT1A5, UGT2A3, UGT2A3P7, UGT2B4, UGT2B7, UHMK1, UHRF1, UHRF2, UICLM, UIMC1, ULBP1, ULBP2, ULBP3, ULK1, ULK3, ULK4, UMODL1, UMPS, UNC119,
UNC119B, UNC13A, UNC13D, UNC45A, UNC50, UNC5A, UNC5B, UNC5CL, UNC79, UNC80, UNC93A, UNC93B1, UNG, UNK, UNKL, UNKL-AS1, UPB1, UPF1, UPF2, UPF3A, UPF3B, UPK1B, UPK3B, UPP1, UPP2,
UPRT, UQCC1, UQCC2, UQCC3, UQCC4, UQCC5, UQCC6, UQCR10, UQCR11, UQCRB, UQCRB-AS1, UQCRC1, UQCRC2, UQCRFS1-DT, UQCRH, UQCRQ, URAHP, URB1, URB2, URGCP, URM1, UROC1, UROD, UROS, USB1,
USE1, USF1, USF2, USF3, USH1C, USH1G, USH2A, USHBP1, USO1, USP1, USP10, USP11, USP12, USP13, USP14, USP15, USP18, USP19, USP2, USP2-AS1, USP20, USP21, USP22, USP24, USP25,
USP27X, USP27X-DT, USP28, USP3, USP3-AS1, USP30, USP31, USP32, USP33, USP34, USP34-DT, USP35, USP36, USP37, USP38, USP38-DT, USP39, USP4, USP40, USP41P, USP42, USP43, USP45, USP46, USP46-DT,
USP47, USP48, USP49, USP5, USP51, USP53, USP54, USP6NL, USP6NL-AS1, USP7, USP7-AS1, USP8, USP9X, USPL1, UST, UTP11, UTP14A, UTP15, UTP18, UTP20, UTP23, UTP25, UTP3, UTP4, UTP6,
UTRN, UTS2, UTS2B, UVRAG, UVSSA, UXS1, VAC14, VAMP1, VAMP2, VAMP3, VAMP4, VAMP5, VAMP7, VAMP8, VANGL1, VANGL2, VAPA, VAPB, VARS1, VARS2, VASH1, VASH2, VASN, VASP, VAT1,
VAT1L, Vault, Vault-3, VAV1, VAV2, VAV3, VAX2, VBP1, VCAN-AS1, VCF1, VCF2, VCL, VCP, VCPIP1, VCPKMT, VDAC1, VDAC1P13, VDAC2, VDAC3, VDR, VEGFA, VEGFB, VEGFD, VEPH1, VESTAR,
VEZF1, VEZT, VGF, VGLL3, VGLL4, VHL, VIL1, VILL, VIM, VIM-AS1, VIP, VIPAS39, VIPR1, VIRMA, VIRMA-DT, VIT, VKORC1, VLDLR, VLDLR-AS1, VMA12, VMA21, VMA22, VMAC, VMP1, VN1R11P,
VN1R12P, VNN3P, VOPP1, VPREB1, VPS11, VPS13A, VPS13A-AS1, VPS13B, VPS13B-DT, VPS13C, VPS13D, VPS16, VPS18, VPS25, VPS26A, VPS26B, VPS26BP1, VPS26C, VPS28, VPS29, VPS33A, VPS33B, VPS33B-DT, VPS35, VPS35L,
VPS36, VPS37A, VPS37B, VPS37C, VPS37D, VPS39, VPS41, VPS45, VPS4A, VPS4B, VPS50, VPS51, VPS51P1, VPS52, VPS53, VPS54, VPS72, VPS8, VPS9D1, VRK1, VRK2, VRK3, VRTN, VSIG1, VSIG10,
VSIG10L, VSIG4, VSIR, VSNL1, VSTM1, VSTM2A, VSTM2L, VSTM4, VTA1, VTI1A, VTI1B, VTN, VTRNA1-1, VTRNA1-2, VTRNA1-3, VTRNA2-1, VWA1, VWA3A, VWA5A, VWA5B2, VWA7, VWA8, VWA8-AS1, VWC2L, VWCE,
VWDE, VXN, WAC, WAPL, WAPL-DT, WARS1, WARS2, WARS2-AS1, WAS, WASF1, WASF2, WASF3, WASH2P, WASH3P, WASHC2A, WASHC2C, WASHC2FP, WASHC3, WASHC4, WASHC5, WASL-DT, WBP1, WBP11, WBP2, WBP4,
WDCP, WDFY1, WDFY2, WDFY3, WDFY3-AS2, WDHD1, WDPCP, WDR1, WDR11, WDR11-DT, WDR12, WDR13, WDR18, WDR19, WDR20, WDR24, WDR25, WDR26, WDR27, WDR3, WDR31, WDR33, WDR35, WDR35-DT, WDR36,
WDR37, WDR38, WDR4, WDR41, WDR43, WDR44, WDR45, WDR45B, WDR46, WDR47, WDR48, WDR5, WDR53, WDR54, WDR55, WDR59, WDR5B, WDR5B-DT, WDR6, WDR62, WDR7, WDR70, WDR73, WDR74, WDR75,
WDR76, WDR77, WDR81, WDR82, WDR83, WDR83OS, WDR87, WDR89, WDR90, WDR91, WDR93, WDR97, WDSUB1, WDTC1, WEE1, WEE2-AS1, WFDC1, WFDC13, WFDC2, WFDC21P, WFDC3, WFDC5, WFIKKN1, WFIKKN2, WFS1,
WHAMM, WHR1, WHRN, WHSC1L2P, WIPF1, WIPF2, WIPF3, WIPI1, WIPI2, WIZ, WNK1, WNK2, WNK4, WNT1, WNT10A, WNT10B, WNT11, WNT2B, WNT3, WNT5B, WNT6, WNT7A, WNT9B, WRAP53, WRAP73,
WRN, WRNIP1, WSB1, WSB2, WSCD1, WSCD2, WT1, WT1-AS, WTAP, WTAPP1, WTIP, WWC1, WWC2, WWC2-AS2, WWC3, WWOX, WWOX-AS1, WWP1, WWP1-AS1, WWP2, WWTR1, WWTR1-AS1, XAB2, XBP1, XIST,
XK, XKR4-AS1, XKR9, XNDC1N, XPA, XPNPEP1, XPNPEP3, XPO1, XPO4, XPO5, XPO6, XPO7, XPOT, XPOTP1, XPR1, XRCC1, XRCC2, XRCC3, XRCC5, XRCC6, XRN1, XRN2, XRRA1, XTBD1, XXYLT1,
XYLB, XYLT1, XYLT2, YAE1, YAE1-DT, YAF2, YAP1, YAP1-DT, YARS1, YARS2, YBEY, YBX1, YBX2, YBX3, YDJC, YEATS2, YES1, YIF1A, YIF1B, YIPF1, YIPF2, YIPF3, YIPF4, YIPF5, YIPF6,
YJU2, YJU2B, YKT6, YLPM1, YME1L1, YOD1, YPEL1, YPEL2, YPEL3, YPEL3-DT, YPEL4, YPEL5, YRDC, YTHDC1, YTHDC2, YTHDF1, YTHDF2, YTHDF3, YWHAB, YWHAE, YWHAG, YWHAH, YWHAH-AS1, YWHAQ, YWHAZ,
YY1, YY1AP1, Y_RNA, Z82214.1, Z82244.2, Z83839.2, Z93241.1, Z93930.2, Z93930.3, Z94721.1, Z95114.4, Z97205.1, Z97653.1, Z98752.4, Z98884.1, Z99572.1, Z99774.1, Z99943.1, ZACN, ZAP70, ZAR1L, ZBBX, ZBED11, ZBED3, ZBED3-AS1,
ZBED4, ZBED5, ZBED5-AS1, ZBED6, ZBED8, ZBED8L, ZBTB1, ZBTB10, ZBTB11, ZBTB12, ZBTB14, ZBTB16, ZBTB17, ZBTB18, ZBTB2, ZBTB20, ZBTB20-AS4, ZBTB21, ZBTB22, ZBTB25, ZBTB26, ZBTB3, ZBTB33, ZBTB34, ZBTB35,
ZBTB37, ZBTB38, ZBTB39, ZBTB4, ZBTB40, ZBTB41, ZBTB42, ZBTB43, ZBTB44, ZBTB44-DT, ZBTB45, ZBTB47, ZBTB48, ZBTB49, ZBTB5, ZBTB6, ZBTB7A, ZBTB7B, ZBTB8A, ZBTB8B, ZBTB9, ZC2HC1A, ZC2HC1C, ZC3H10, ZC3H11A,
ZC3H12A, ZC3H12C, ZC3H12D, ZC3H13, ZC3H14, ZC3H15, ZC3H18, ZC3H3, ZC3H4, ZC3H6, ZC3H7A, ZC3H7B, ZC3H8, ZC3HAV1, ZC3HAV1L, ZC3HC1, ZC4H2, ZCCHC10, ZCCHC12, ZCCHC17, ZCCHC2, ZCCHC24, ZCCHC3, ZCCHC4, ZCCHC7,
ZCCHC8, ZCCHC9, ZCRB1, ZCWPW1, ZCWPW2, ZDHHC1, ZDHHC11, ZDHHC11B, ZDHHC12, ZDHHC13, ZDHHC14, ZDHHC16, ZDHHC17, ZDHHC18, ZDHHC19, ZDHHC1P1, ZDHHC2, ZDHHC20, ZDHHC21, ZDHHC24, ZDHHC3, ZDHHC4, ZDHHC5, ZDHHC6, ZDHHC7,
ZDHHC8, ZDHHC8BP, ZDHHC9, ZEB1, ZEB1-AS1, ZEB2, ZEB2-AS1, ZER1, ZFAND1, ZFAND2A, ZFAND2A-DT, ZFAND2B, ZFAND3, ZFAND3-DT, ZFAND4, ZFAND5, ZFAND6, ZFAS1, ZFAT, ZFC3H1, ZFHX2, ZFHX3, ZFHX3-AS1, ZFP1, ZFP14,
ZFP2, ZFP30, ZFP36, ZFP36L1, ZFP36L2, ZFP37, ZFP41, ZFP62, ZFP64, ZFP69, ZFP69B, ZFP82, ZFP90, ZFPL1, ZFPM1, ZFPM1-AS1, ZFPM2, ZFR, ZFR2, ZFTA, ZFTRAF1, ZFX, ZFX-AS1, ZFY, ZFYVE1,
ZFYVE16, ZFYVE19, ZFYVE21, ZFYVE26, ZFYVE27, ZFYVE28, ZFYVE9, ZGPAT, ZGRF1, ZHX1, ZHX1-C8orf76, ZHX2, ZHX3, ZIC2, ZIK1, ZIM2, ZIM2-AS1, ZKSCAN1, ZKSCAN2, ZKSCAN2-DT, ZKSCAN3, ZKSCAN4, ZKSCAN5, ZKSCAN7, ZKSCAN8,
ZMAT1, ZMAT2, ZMAT3, ZMAT5, ZMIZ1, ZMIZ1-AS1, ZMIZ2, ZMPSTE24, ZMYM1, ZMYM2, ZMYM3, ZMYM4, ZMYM5, ZMYM6, ZMYND10, ZMYND11, ZMYND12, ZMYND15, ZMYND19, ZMYND8, ZNF10, ZNF100, ZNF101, ZNF106, ZNF107,
ZNF112, ZNF114, ZNF12, ZNF121, ZNF133, ZNF134, ZNF136, ZNF138, ZNF14, ZNF140, ZNF142, ZNF143, ZNF143-AS1, ZNF146, ZNF148, ZNF155, ZNF16, ZNF165, ZNF169, ZNF17, ZNF174, ZNF175, ZNF18, ZNF180, ZNF181,
ZNF182, ZNF184, ZNF185, ZNF189, ZNF19, ZNF195, ZNF20, ZNF202, ZNF205, ZNF207, ZNF211, ZNF212, ZNF213, ZNF213-AS1, ZNF214, ZNF217, ZNF219, ZNF22, ZNF22-AS1, ZNF221, ZNF222, ZNF223, ZNF224, ZNF225, ZNF225-AS1,
ZNF226, ZNF227, ZNF229, ZNF23, ZNF230, ZNF230-DT, ZNF232, ZNF232-AS1, ZNF233, ZNF234, ZNF235, ZNF236, ZNF236-DT, ZNF239, ZNF24, ZNF248, ZNF25, ZNF25-DT, ZNF250, ZNF251, ZNF252P, ZNF254, ZNF256, ZNF26, ZNF260,
ZNF263, ZNF266, ZNF267, ZNF268, ZNF271P, ZNF273, ZNF274, ZNF276, ZNF277, ZNF28, ZNF280A, ZNF280B, ZNF280C, ZNF280D, ZNF281, ZNF282, ZNF283, ZNF284, ZNF285, ZNF286A, ZNF286B, ZNF292, ZNF296, ZNF3, ZNF30,
ZNF300, ZNF304, ZNF311, ZNF318, ZNF319, ZNF32, ZNF320, ZNF321P, ZNF322, ZNF324, ZNF324B, ZNF326, ZNF329, ZNF331, ZNF333, ZNF334, ZNF335, ZNF337, ZNF337-AS1, ZNF33A, ZNF33B, ZNF34, ZNF341, ZNF341-AS1, ZNF343,
ZNF345, ZNF346, ZNF347, ZNF35, ZNF350, ZNF354A, ZNF354B, ZNF358, ZNF362, ZNF367, ZNF37BP, ZNF383, ZNF384, ZNF385A, ZNF385B, ZNF385C, ZNF385D, ZNF391, ZNF394, ZNF395, ZNF396, ZNF397, ZNF398, ZNF407, ZNF407-AS1,
ZNF408, ZNF41, ZNF410, ZNF414, ZNF415, ZNF416, ZNF417, ZNF418, ZNF419, ZNF420, ZNF423, ZNF425, ZNF426, ZNF426-DT, ZNF428, ZNF429, ZNF43, ZNF430, ZNF431, ZNF432, ZNF433, ZNF433-AS1, ZNF436, ZNF436-AS1, ZNF438,
ZNF439, ZNF44, ZNF440, ZNF442, ZNF444, ZNF445, ZNF446, ZNF449, ZNF45, ZNF451, ZNF460, ZNF460-AS1, ZNF461, ZNF467, ZNF468, ZNF473, ZNF474, ZNF475, ZNF48, ZNF480, ZNF483, ZNF484, ZNF485, ZNF486, ZNF487,
ZNF488, ZNF490, ZNF491, ZNF493, ZNF496, ZNF497, ZNF500, ZNF501, ZNF503, ZNF503-AS1, ZNF503-AS2, ZNF507, ZNF510, ZNF511, ZNF511-PRAP1, ZNF512, ZNF512B, ZNF513, ZNF514, ZNF516, ZNF516-AS1, ZNF516-DT, ZNF517, ZNF518A, ZNF518B,
ZNF519, ZNF521, ZNF524, ZNF526, ZNF527, ZNF528, ZNF528-AS1, ZNF529, ZNF529-AS1, ZNF530, ZNF536, ZNF541, ZNF542P, ZNF543, ZNF544, ZNF546, ZNF547, ZNF548, ZNF549, ZNF550, ZNF551, ZNF552, ZNF554, ZNF555, ZNF557,
ZNF558, ZNF559, ZNF559-ZNF177, ZNF561, ZNF561-AS1, ZNF562, ZNF563, ZNF564, ZNF565, ZNF566, ZNF566-AS1, ZNF567, ZNF568, ZNF569, ZNF56P, ZNF57, ZNF570, ZNF572, ZNF573, ZNF574, ZNF575, ZNF576, ZNF579, ZNF580, ZNF581,
ZNF582, ZNF582-DT, ZNF583, ZNF584, ZNF585A, ZNF585B, ZNF586, ZNF587, ZNF587B, ZNF589, ZNF592, ZNF593, ZNF593OS, ZNF594, ZNF594-DT, ZNF595, ZNF596, ZNF597, ZNF598, ZNF599, ZNF600, ZNF605, ZNF606, ZNF606-AS1, ZNF607,
ZNF608, ZNF609, ZNF610, ZNF611, ZNF613, ZNF614, ZNF615, ZNF616, ZNF619, ZNF620, ZNF621, ZNF622, ZNF623, ZNF625, ZNF626, ZNF627, ZNF628, ZNF629, ZNF638, ZNF639, ZNF641, ZNF644, ZNF646, ZNF649, ZNF652,
ZNF652-AS1, ZNF653, ZNF654, ZNF655, ZNF66, ZNF660, ZNF664, ZNF667, ZNF667-AS1, ZNF668, ZNF669, ZNF670, ZNF670-ZNF695, ZNF671, ZNF672, ZNF674, ZNF674-AS1, ZNF675, ZNF680, ZNF681, ZNF683, ZNF684, ZNF687, ZNF687-AS1, ZNF688,
ZNF689, ZNF69, ZNF691, ZNF691-DT, ZNF692, ZNF692-DT, ZNF695, ZNF696, ZNF697, ZNF699, ZNF7, ZNF70, ZNF700, ZNF702P, ZNF703, ZNF704, ZNF706, ZNF708, ZNF710, ZNF713, ZNF714, ZNF717, ZNF718, ZNF721, ZNF728,
ZNF736, ZNF737, ZNF738, ZNF74, ZNF740, ZNF746, ZNF747, ZNF747-DT, ZNF749, ZNF750, ZNF75D, ZNF76, ZNF761, ZNF763, ZNF764, ZNF765, ZNF766, ZNF767P, ZNF768, ZNF77, ZNF770, ZNF771, ZNF772, ZNF773, ZNF774,
ZNF775, ZNF775-AS1, ZNF776, ZNF777, ZNF778, ZNF778-DT, ZNF780A, ZNF780B, ZNF781, ZNF782, ZNF783, ZNF784, ZNF785, ZNF786, ZNF787, ZNF789, ZNF79, ZNF790, ZNF791, ZNF792, ZNF799, ZNF8, ZNF8-DT, ZNF8-ERVK3-1, ZNF800,
ZNF804B, ZNF805, ZNF808, ZNF81, ZNF813, ZNF814, ZNF816, ZNF816-ZNF321P, ZNF821, ZNF823, ZNF827, ZNF829, ZNF83, ZNF830, ZNF833P, ZNF836, ZNF837, ZNF839, ZNF841, ZNF843, ZNF844, ZNF845, ZNF850, ZNF850-DT, ZNF852,
ZNF853, ZNF860, ZNF862, ZNF865, ZNF875, ZNF876P, ZNF878, ZNF879, ZNF888, ZNF891, ZNF892, ZNF90, ZNF91, ZNF92, ZNF93, ZNFX1, ZNG1A, ZNG1B, ZNG1E, ZNHIT1, ZNHIT2, ZNHIT3, ZNHIT6, ZNRD2, ZNRF1,
ZNRF2, ZNRF3, ZNRF3-AS1, ZP1, ZP3, ZPR1, ZRANB2, ZRANB2-DT, ZRANB3, ZRSR2, ZSCAN10, ZSCAN12, ZSCAN16, ZSCAN16-AS1, ZSCAN2, ZSCAN20, ZSCAN21, ZSCAN22, ZSCAN23, ZSCAN25, ZSCAN26, ZSCAN29, ZSCAN30, ZSCAN31, ZSCAN32,
ZSCAN4, ZSCAN5A, ZSCAN5A-AS1, ZSCAN9, ZSWIM1, ZSWIM3, ZSWIM4, ZSWIM5, ZSWIM6, ZSWIM7, ZSWIM8, ZSWIM9, ZUP1, ZW10, ZWILCH, ZWINT, ZXDC, ZYG11A, ZYG11B, ZYX, ZZEF1, ZZZ3
